# KO-947

Organism: Homo sapiens
Source: DGIdb

Targets (5):
- BRAF (B-Raf proto-oncogene, serine/threonine kinase): JAX-CKB
- EPHB2 (EPH receptor B2): TTD
- MAPK1 (mitogen-activated protein kinase 1): inhibitor; ChEMBL
- MAPK3 (mitogen-activated protein kinase 3): inhibitor; ChEMBL
- NRAS (NRAS proto-oncogene, GTPase): JAX-CKB
